microRNA set: GO0033634 positive regulation of cell cell adhesion mediated by integrin
Species: Homo sapiens
Database: miEAA, miRWalk GO mature

microRNAs (10):
- hsa-miR-940
- hsa-miR-155-5p
- hsa-miR-192-5p
- hsa-miR-215-5p
- hsa-miR-10b-5p
- hsa-miR-125a-5p
- hsa-miR-98-5p
- hsa-miR-145-5p
- hsa-miR-26b-5p
- hsa-miR-124-3p
